Phenotype: abnormal maxillary prominence morphology
Species: Mus musculus
Database: Mouse Genome Informatics, Mammalian Phenotype annotations of single-gene genotypes
Description: any structural anomaly of the paired dorsal prominences formed by bifurcation of the first pharyngeal arches in the embryo that unite with the ipsilateral medial nasal process to form the upper jaw
Identifier: MP:0010940
Synonyms: abnormal embryonic maxillary process morphology
Parent terms: is a abnormal craniofacial development
Child terms with annotated genes: small maxillary prominence (1); absent maxillary prominence (1)

Genes whose perturbation gives this phenotype (12):
- Mthfd1l (methylenetetrahydrofolate dehydrogenase (NADP+ dependent) 1-like): Mthfd1l<tm1b(EUCOMM)Wtsi>/Mthfd1l<tm1b(EUCOMM)Wtsi> PMID:23267094
- Tcof1 (treacle ribosome biogenesis factor 1): Tcof1<tm1Mjd>/Tcof1<+> PMID:10888597
- Ptch1 (patched 1): Ptch1<wig>/Ptch1<wig> PMID:21305688
- Hhat (hedgehog acyltransferase): Hhat<Tg(TFAP2A-cre)1Will>/Hhat<Tg(TFAP2A-cre)1Will> PMID:23055936
- Otx2 (orthodenticle homeobox 2): Otx2<tm4(otd)Asim>/Otx2<tm4(otd)Asim> PMID:11731460; Otx2<tm1(OTX1)Asim>/Otx2<tm1(OTX1)Asim> PMID:9811592; Otx2<tm1Pas>/Otx2<tm2Asim> PMID:11532921
- Ctnnb1 (catenin beta 1): Ctnnb1<tm1.2Wvv>/Ctnnb1<tm1.2Wvv> PMID:21307168
- Dync2i1 (dynein 2 intermediate chain 1): Dync2i1<Tn(pb-Act-RFP)1.1Zhu>/Dync2i1<Tn(pb-Act-RFP)1.1Zhu> PMID:37228654
- pal: pal/pal PMID:21305688
- Tfap2a (transcription factor AP-2, alpha): Tfap2a<tm1Will>/Tfap2a<tm2.1Will> PMID:25381013
- Sp8 (trans-acting transcription factor 8): Sp8<tm1Smb>/Sp8<tm1Smb> PMID:23872235
- Rdh10 (retinol dehydrogenase 10 (all-trans)): Rdh10<trex>/Rdh10<trex> PMID:21305688
- Aldh1a2 (aldehyde dehydrogenase family 1, subfamily A2): Aldh1a2<grim>/Aldh1a2<grim> PMID:21305688

Further genes annotated to more specific terms (1):
Nubp2
